Organism: Homo sapiens
Source: miEAA, miRBase Seed family mature

microRNAs (1):
hsa-miR-196a-3p

microRNA set: GGCAACA
